# oxidoreductase activity acting on single donors with incorporation of molecular oxygen

Organism: Mus musculus
Source: miEAA, miRPathDB GO Molecular function mature

microRNAs (1):
- mmu-miR-323-3p
